Disease: cheilitis
Species: Danio rerio
Database: Alliance of Genome Resources disease annotations
Description: A lip disease characterized by the inflammation of the lips; which may include the perioral skin, the vermilion border and the labial mucosa.
Identifier: DOID:1762
Synonyms: cheilitides
Parent terms: is a lip disease
Child terms with annotated genes: PLACK syndrome (1); Melkersson-Rosenthal syndrome (8)
Evidence codes: IEA electronic annotation

Associated genes (1):
- il10 (interleukin 10): marker via orthology, IEA based on IL10 (Hsa)

Further genes annotated to more specific terms (9):
- cast (calpastatin)
- mhc1zja (major histocompatibility complex class I ZJA)
- mhc1zca (major histocompatibility complex class I ZCA)
- mhc1uba (major histocompatibility complex class I UBA)
- mhc1zfa (major histocompatibility complex class I ZFA)
- mhc1uma (major histocompatibility complex class I UMA)
- mhc1zba (major histocompatibility complex class I ZBA)
- mhc1zea (major histocompatibility complex class I ZEA)
- mhc1zda (major histocompatibility complex class I ZDA)
